# oxidoreductase activity, acting on a sulfur group of donors, NAD(P) as acceptor

Organism: Candida tropicalis MYA-3404
Source: Gene Ontology annotations
Aspect: molecular function
Evidence codes: IEA electronic annotation

Catalysis of an oxidation-reduction (redox) reaction in which a sulfur-containing group acts as a hydrogen or electron donor and reduces NAD or NADP.

Genes annotated directly (2):
- LPD1 (dihydrolipoyl dehydrogenase): enables, IEA
- GLR1 (glutathione-disulfide reductase): enables, IEA

Further genes annotated to more specific terms (1):
- TRR1 (thioredoxin-disulfide reductase)

Identifier: GO:0016668
Synonyms: oxidoreductase activity, acting on NADH or NADPH, disulfide as acceptor; oxidoreductase activity, acting on NADH or NADPH, disulphide as acceptor; oxidoreductase activity, acting on sulphur group of donors, NAD or NADP as acceptor
Parent terms: is a oxidoreductase activity, acting on a sulfur group of donors
Child terms with annotated genes: dihydrolipoyl dehydrogenase (NADH) activity (1); glutathione-disulfide reductase (NADPH) activity (1); protein-disulfide reductase [NAD(P)H] activity (1)
